Organism: Arabidopsis thaliana
Source: Gene Ontology annotations
Aspect: biological process
Evidence codes: IDA direct assay; IMP mutant phenotype

Genes annotated directly (2):
- GSTU24 (glutathione S-transferase TAU 24): acts upstream of or within, IDA PMID:24733884; IMP PMID:24733884
- GSTU25 (glutathione S-transferase TAU 25): acts upstream of or within, IDA PMID:24733884; IMP PMID:24733884

GO term: 2,4,6-trinitrotoluene catabolic process
The chemical reactions and pathways resulting in the breakdown of 2,4,6-trinitrotoluene, 1-methyl-2,4,6-trinitrobenzene, a highly explosive pale yellow crystalline solid.
Identifier: GO:0046256
Synonyms: 2,4,6-trinitrotoluene breakdown; 2,4,6-trinitrotoluene catabolism; 2,4,6-trinitrotoluene degradation
Parent terms: is a trinitrotoluene catabolic process
